RCOR2
Homo sapiens, Harmonizome dataset ChEA Transcription Factor Targets

REST corepressor 2.  (NCBI Entrez Gene Database, 283248)

Link: http://www.ncbi.nlm.nih.gov/gene/283248
Set type: transcription factor
Association: target gene-transcription factor associations from low-throughput or high-throughput transcription factor functional studies
Measurement: association by data aggregation

Genes (347):
A4GALT, AANAT, AASDHPPT, ABCA3, ACTR2, ADAD2, ADAM24P, ADGRE5, AFF1, AKTIP, ALOX5AP, ANG, ANKS1B, ANXA10, ANXA4, APBB1IP, APOB, ARHGAP24, ARHGAP27, ARHGAP5, ARHGEF10L, ARK2N, ASIC2, ASL, ATCAY,
ATF7IP2, B3GLCT, BCL9, BEGAIN, BSN, BST2, C17orf100, C1orf21, C1QA, C4B, CACNG3, CAMTA1, CASQ2, CBFA2T2, CCDC124, CCDC57, CCND1, CCR7, CD37, CD8A, CDH3, CDH4, CDH8, CDK12, CDKN2C,
CDT1, CELF4, CELSR3, CEP70, CFAP45, CHD9, CHGB, CHP1, CITED2, CLCA4, CLEC10A, CLGN, CLIP2, CNEP1R1, CNGA3, COL18A1, COX6C, CRHR1, CRLF2, CRY1, CSRNP1, CTIF, CYB5R4, CYLD, CYP4V2,
CYTH1, D2HGDH, DCLK2, DGKH, DIDO1, DLGAP2, DNAH8, DNAJB6, DNAJC12, DNMBP, DPEP3, DRD3, DST, DYM, EDN1, EEA1, EHD4, ENDOG, ENDOV, ESD, EZR, FADS1, FAM13C, FBLL1, FBLN1,
FBXL16, FBXO28, FBXO46, FCGR1A, FCHO1, FGF9, FIGLA, FITM2, FOXD3, FOXI3, FOXK1, FRK, FXN, GALR1, GARNL3, GDF15, GET1, GGNBP1, GLT1D1, GOT1, GRHL3, GRHPR, GRIN2A, GSTT2, GTF3C6,
GTPBP3, HAS3, HIC1, HMGB1, HOMER3, HSP90AA1, HSPB8, HYCC2, ICA1L, IER2, IFT27, IGF2BP2, IGSF21, IL12RB1, ISOC2, ITPK1, ITPR3, ITSN2, JARID2, KAT6A, KCNH2, KCNJ6, KCNN1, KCTD15, KIF13B,
KLF12, KLHL3, KSR2, L1CAM, LCOR, LDHB, LENEP, LMX1B, LYPD5, MACROH2A2, MAPK8IP2, MB21D2, MC2R, MCMBP, MFAP2, MICOS10, MIR23A, MLLT6, MMS22L, MON1A, MTDH, MYCN, MYL2, MYO1A, NAV2,
NCAN, NCOA3, NCS1, NDUFB7, NDUFS4, NECAP1, NEUROD2, NFAM1, NID2, NKX2-5, NOS1, NPY1R, NR1D2, NSD1, NSL1, NSUN3, NUFIP1, OTUD7B, P3H4, PABPC1, PADI1, PADI3, PARP1, PCBP1, PDE4A,
PDE4DIP, PDE8A, PDE9A, PECR, PGPEP1, PHF21B, PHOSPHO2, PIK3C3, PLA2G4C, PLD1, PMP22, PNPLA1, POLE, POLR1HASP, POLRMT, POM121L12, POU3F1, POU4F1, POU5F1, PPCDC, PPM1B, PPP1CC, PRG4, PRRC2B, PRSS3,
PSMB2, PSMD7, PSME4, PTPN11, QRFP, RAB11A, RAB11FIP3, RAB12, RAB3GAP2, RBPJ, RCC2, RGMA, RIGI, RNF168, RNF44, RNMT, RNU11, RPS19, RPS24, RRAGD, RRN3, RRS1, RUNX3, RUSC2, SALL1,
SAXO6, SCAMP1, SCUBE1, SDK2, SEMA3E, SEMA5B, SERPINB6, SERTAD4, SGO2, SGTA, SH3PXD2B, SH3RF1, SHFL, SHQ1, SIDT1, SLC10A7, SLC17A9, SLC1A4, SLC25A3, SLC2A1, SLC31A2, SLC35C1, SLC35F3, SLC35G2, SLC5A5,
SLC7A1, SMAD6, SMARCD1, SMO, SNCB, SOX18, SPMIP8, SPOP, SPPL2C, SRC, SRRM3, STMN3, SUFU, SULF1, SULF2, SUMO3, SYNJ2BP, SYT1, TAS1R3, TCL1A, TDH, TERC, TESMIN, TEX14, TFAP4,
TGIF1, THRA, TIMP4, TLE3, TLR2, TMEM50B, TMPRSS13, TMPRSS6, TNFSF11, TNNT1, TNRC6B, TPD52, TRIM24, TRIO, TSPAN5, TTC29, TTC39B, TTC9B, UBAC2, UNC13A, UNC5A, UQCC6, USP28, USP7, VAMP3,
VANGL1, VIM, VRK1, VSTM2L, WAC, WWC1, XPA, ZBTB45, ZBTB6, ZDHHC1, ZDHHC11, ZFYVE27, ZIC5, ZNF326, ZNF335, ZNF442, ZNF443, ZNF608, ZNF616, ZNF648, ZNF689, ZNF706
